# raphe nucleus

Organism: Mus musculus
Source: Alliance of Genome Resources curated wild-type expression
Aspect: anatomical structure

Genes expressed here (30):
- Adcy8 (adenylate cyclase 8): (TS28, RNA in situ) PMID:15844169
- Arhgap10 (Rho GTPase activating protein 10): (TS28, RT-PCR) PMID:33482876
- Bcat1 (branched chain aminotransferase 1, cytosolic): (TS27, RNA in situ) PMID:17150414; (TS28, RNA in situ) PMID:17150414
- Crhr2 (corticotropin releasing hormone receptor 2): (TS28, RNA in situ) PMID:15514029
- Dag1 (dystroglycan 1): (TS28, immunohistochemistry) PMID:15351499
- Fev (FEV transcription factor, ETS family member): (TS28, RNA in situ) PMID:17151281
- Fktn (fukutin): (TS28, immunohistochemistry) PMID:15351499
- Flt3 (FMS-like tyrosine kinase 3): (TS28, RNA in situ) PMID:7917833
- Gtf2ird1 (general transcription factor II I repeat domain-containing 1): (TS28, knock-in reporter) PMID:17239664
- Hspb8 (heat shock protein family B (small) member 8): (TS28, RNA in situ) PMID:22213583
- Lingo1 (leucine rich repeat and Ig domain containing 1): (TS27, immunohistochemistry) PMID:18186492; (TS28, immunohistochemistry) PMID:18186492
- Lmx1b (LIM homeobox transcription factor 1 beta): (TS28, RNA in situ) PMID:17151281
- Lrrc14 (leucine rich repeat containing 14): (TS28, RNA in situ) PMID:19720120
- Lrrk1 (leucine-rich repeat kinase 1): (TS27, RNA in situ) PMID:20403420
- Lrrk2 (leucine-rich repeat kinase 2): (TS27, RNA in situ) PMID:20403420
- Maob (monoamine oxidase B): (TS28, immunohistochemistry) PMID:12900932
- Nos1 (nitric oxide synthase 1, neuronal): (TS27, immunohistochemistry) PMID:22262671
- Pcdha: (TS27, RNA in situ) PMID:19625505; (TS28, RNA in situ) PMID:19625505
- Pcdhg: (TS28, RNA in situ) PMID:19625505
- Pcsk5 (proprotein convertase subtilisin/kexin type 5): (TS28, RNA in situ) PMID:16354705
- Prmt8 (protein arginine N-methyltransferase 8): (TS28, immunohistochemistry) PMID:19576965
- Sema4f (sema domain, immunoglobulin domain (Ig), TM domain, and short cytoplasmic domain): (TS27, immunohistochemistry) PMID:21945643
- Slc17a5 (solute carrier family 17 (anion/sugar transporter), member 5): (TS28, immunohistochemistry) PMID:16023578
- Slc18a2 (solute carrier family 18 (vesicular monoamine), member 2): (TS28, RNA in situ) PMID:17151281
- Slc6a3 (solute carrier family 6 (neurotransmitter transporter, dopamine), member 3): (TS28, RNA in situ) PMID:25071457
- Slc6a4 (solute carrier family 6 (neurotransmitter transporter, serotonin), member 4): (TS28, knock-in reporter) PMID:15763133; (TS28, RNA in situ) PMID:19625505; 2 more
- Sv2a (synaptic vesicle glycoprotein 2a): (TS27, immunohistochemistry) PMID:23937191; (TS28, immunohistochemistry) PMID:23937191
- Tnk2 (tyrosine kinase, non-receptor, 2): (TS28, RNA in situ) PMID:16052498
- Tph1 (tryptophan hydroxylase 1): (TS28, RT-PCR) PMID:19181488
- Tph2 (tryptophan hydroxylase 2): (TS27, RNA in situ) PMID:19181488; (TS27, immunohistochemistry) PMID:19181488; 4 more

Further genes annotated to more specific terms (40):
Adam11, Adora2b, Ahi1, Ankfn1, Bmp4, Bmp7, Bsg, C1ql1, Cacng2, Cbln1, Cbln2, Cdh13, Cited1, Clu, Cul5, Cygb, Dmrta2, Dmrtb1, Epha5, Fos, Gch1, Gchfr, Htr1a, Map1b, Met,
Mirlet7d, Ndn, Npy2r, Nr1d1, Ostf1, Oxtr, Rcan1, Rgs4, Scg5, Sim1, Slc22a3, Stx12, Syn2, Trerf1, Tub

Identifier: EMAPA:35721
Parent terms: is a brainstem nucleus
Child terms with annotated genes: dorsal raphe nucleus (41); median raphe nucleus (14)
